# regulation of synapse structure or activity (GO:0050803)

Organism: Rattus norvegicus
Source: miEAA, GO Annotations indirect mature

microRNAs (3):
- rno-miR-195-5p
- rno-miR-327
- rno-miR-7a-5p
